Organism: Caenorhabditis elegans
Source: WormEnrichr library GO Molecular Function 2018
Set type: genes annotated to a Gene Ontology molecular function

Genes (29):
bre-5, B0024.3, chs-2, C47F8.5, F14B6.4, rib-1, F48F7.3, T09E11.10, chs-1, bre-2, ogt-1, piga-1, gly-13, gly-12, T09F5.1, T15D6.5, E03H4.11, C47F8.6, F14B6.6, rib-2, C54C8.3, bus-17, bus-2, ZC250.2, gly-14,
C47F8.3, pigq-1, gly-2, B0024.15

Gene set: acetylglucosaminyltransferase activity (GO:0008375)
